blast cell morphology variant
Caenorhabditis elegans, WormBase phenotype annotations

Any variation in the morphological appearance of blast cells compared to control animals.

Identifier: WBPhenotype:0000898
Parent terms: is a cell type morphology variant

Genes whose perturbation gives this phenotype (1):
- mig-21 (Abnormal cell migration protein 21): (allele) WBPaper00040419
